Organism: Drosophila melanogaster
Source: FlyBase phenotype annotations (phenotypic class, or the anatomical structure affected)

Genes whose perturbation gives this phenotype (2):
- mfs(1)6E: mfs(1)6E<P> PMID:11412033
- dve (defective proventriculus): dve<E181> PMID:22427829

Phenotype: male accessory gland main cell
Cell type found in both lobes of the male accessory gland. These cells are flat, hexagonal and binucleate, which secrete their products into the lumen of each lobe. There are approximately 1000 main cells per lobe, interspersed with around 43 secondary cells.
Identifier: FBbt:00004960
Synonyms: main secretory cell
Parent terms: is a semen-secreting cell of the male accessory gland
